Organism: Caenorhabditis elegans
Source: WormEnrichr library GO Biological Process 2018
Set type: genes annotated to a Gene Ontology biological process

Genes (10):
- stam-1 (Signal transducing adapter molecule 1)
- tsg-101 (Tumor susceptibility gene 101 protein)
- gop-1 (Protein CLEC16A homolog)
- apd-3 (AP-3 complex subunit delta;AP-3 complex subunit delta domain-containing protein)
- mvb-12 (Multivesicular body subunit 12A)
- arl-8 (ADP-ribosylation factor-like protein 8B)
- stg-2 (STarGazin (mammalian calcium channel) homolog)
- sand-1 (Vacuolar fusion protein MON1 homolog)
- stg-1 (STarGazin (mammalian calcium channel) homolog)
- rab-7 (Ras-related protein Rab-7a)

Gene list: endosome to lysosome transport (GO:0008333)
